Organism: Drosophila melanogaster
Source: FlyEnrichr library GO Biological Process GeneRIF Predicted zscore
Set type: genes predicted for the term from their co-expression with genes already linked to it

Genes (14):
nito, FLASH, Marcal1, Mcm10, asl, Incenp, sub, polo, Klp67A, polybromo, ADD1, Cul1, Sas-6, CoRest

Set: cellular protein modification process (GO:0006464)
